# GOBP_L_ASCORBIC_ACID_METABOLIC_PROCESS

Organism: Mus musculus
Source: MSigDB 2026.2.Mm, GO biological process

L-ascorbic acid metabolic process

Members (12):
- Atp1a2 (ATPase, Na+/K+ transporting, alpha 2 polypeptide)
- Ero1a (endoplasmic reticulum oxidoreductase 1 alpha)
- Slc23a2 (solute carrier family 23 (nucleobase transporters), member 2)
- Selenon (selenoprotein N)
- Clstn3 (calsyntenin 3)
- Atp1a3 (ATPase, Na+/K+ transporting, alpha 3 polypeptide)
- Gsto2 (glutathione S-transferase omega 2)
- Gulo (gulonolactone (L-) oxidase)
- Gsto1 (glutathione S-transferase omega 1)
- Akr1a1 (aldo-keto reductase family 1, member A1)
- Gclc (glutamate-cysteine ligase, catalytic subunit)
- Rgn (regucalcin)

Exact source: GO:0019852
